Atg8 proteases (ATG8P)
Drosophila melanogaster, FlyBase gene groups

Identifier: FBgg0001445
Parent terms: subgroup of Ubiquitin-like protein cysteine proteases (CULP); subgroup of Ubiquitin-like protein peptidases (ULPP)

Members (2):
- Atg4b (Autophagy-related 4b)
- Atg4a (Autophagy-related 4a)
